microRNA set: inositol phosphate-mediated signaling
Species: Homo sapiens
Database: miEAA, miRPathDB GO Biological process mature

microRNAs (6):
- hsa-miR-143-3p
- hsa-miR-324-5p
- hsa-miR-125a-5p
- hsa-miR-199a-5p
- hsa-miR-4328
- hsa-miR-187-3p
